Early-Onset Progressive Encephalopathy with Brain Edema and/or Leukoencephalopathy
Homo sapiens, Rat Genome Database disease ontology annotations

This disease is an autosomal recessive severe neurometabolic disorder characterized by rapidly progressive neurologic deterioration that is usually associated with a febrile illness. Affected infants tend to show normal early development followed by acute psychomotor regression with ataxia, hypotonia, respiratory insufficiency, and seizures, resulting in coma and death in the first years of life. Brain imaging shows multiple abnormalities, including brain edema and signal abnormalities in the cortical and subcortical regions.

Identifier: DOID:9006901
Synonyms: encephalopathy, progressive, early-onset, with brain edema and/or leukoencephalopathy; PEBEL
Parent terms: is a brain edema; is a Leukoencephalopathies
Child terms with annotated genes: Early-Onset Progressive Encephalopathy with Brain Edema and/or Leukoencephalopathy 2 (1); Early-Onset Progressive Encephalopathy with Brain Edema and/or Leukoencephalopathy 1 (1)
Evidence codes: IAGP association of genotype and phenotype

Genes annotated directly (1):
- NAXE (NAD(P)HX epimerase): IAGP from ClinVar; IAGP from ClinVar PMID:25741868

Further genes annotated to more specific terms (1):
- NAXD (NAD(P)HX dehydratase)
